Organism: Homo sapiens
Source: Enrichr library Rummagene signatures
Set type: gene sets mined from supplementary tables of open-access papers
Resource: https://rummagene.com/

Labelled up (210):
AAK1, ABCG2, ABLIM3, ADAM7, ADAMTS15, ADGRG1, ADM2, AGO1, AHI1, AIFM1, AJAP1, ALDOC, ANXA11, AOC3, AP4E1, AP5M1, ARAP2, ARG1, ARHGAP19, ARID1B, ARL1, ASB9, ATP1B4, ATP8B4, ATRAID,
AURKA, BARX1, BCL2L15, BTN1A1, CABP7, CACNG1, CAPN5, CATSPERZ, CCDC166, CCN4, CDC42EP1, CDCA7, CFAP53, CHPF, CHRNB4, CIAO1, CLEC14A, CNIH1, COPZ2, CTH, CTRB1, CTRB2, CYP3A43, CYP3A5, DAPP1,
DBX1, DLX1, DNAJB7, DPT, DSP, EGLN2, ETS1, FADS3, FAM170A, FAT1, FFAR4, FGF12, FLYWCH2, FOXK1, GLRX2, GREB1, GTF2F1, HMCES, HOMER2, HRAS, HSPA12B, IFT74, IGFBP2, INPP5B, INSIG2,
INTS1, IRAK1BP1, ISYNA1, ITGB8, KCTD11, KLF15, KLHL10, KLHL26, KLHL7, KRT83, LACTB, LAMP1, LIX1, LMAN2, LRP3, LRRC61, LRRTM4, MAP10, MAP3K9, MAPK14, MAPT, MARK2, MARK4, MDGA1, MDH1,
MED28, MED6, MEGF10, MKKS, MND1, MORN4, MRPS24, MTARC2, MUTYH, MYOZ3, MYRIP, N4BP2L2, NDUFA5, NDUFA9, NDUFB3, NECAB1, NEIL1, NKX3-2, NT5C1B, NT5C1B-RDH14, NTNG2, OLFML2A, OR11H4, ORC5, PDCD1,
PDE1B, PFN3, PIAS1, PLCB2, PLEKHG5, PPM1E, PPP1R16B, PRKG1, PROP1, PSMA8, PTK7, PYCR1, QTMAN, RAD23B, RAMP2, RANBP3L, RASGRF2, RB1CC1, RBM38, RBM46, RCAN1, RCBTB2, RGS6, RILPL1, RIMKLA,
RING1, RIPK1, RNF133, RNF152, RPL21, RRM1, SAV1, SCUBE1, SEC14L4, SELE, SELENOV, SHF, SLC1A5, SLC22A3, SLC25A14, SLC39A10, SLC3A1, SLC6A13, SLC7A3, SMARCD3, SMG1, SP3, SPIN4, SPRED2, STK25,
STMN2, SULT2B1, TAF11, TECRL, TEKT1, TEKT4, TFDP2, TGIF2, TGM2, THUMPD3, TLE3, TM2D1, TMED2, TMEM86B, TMIE, TNFRSF11B, TNFSF8, TPH2, TRAPPC11, TRHDE, UBE2S, UGP2, UNC5D, USP2, UXS1,
VASN, VIRMA, YPEL1, ZBED5, ZBTB22, ZC3H12A, ZFAND3, ZFP36L1, ZNF184, ZNF236

Gene list: PMC9301135-DataSheet1.xlsx-up Genes After TF pertrubation-Unnamed 5
Study: PMC9301135
